Organism: Drosophila melanogaster
Source: Alliance of Genome Resources curated wild-type expression

Genes expressed here (2):
- ck (crinkled): (oogenesis, immunohistochemistry) PMID:25236597; (adult stage, immunohistochemistry) PMID:25236597
- Pxd (Peroxidase): (oogenesis stage S14, immunohistochemistry) PMID:15979004

Structure: micropyle
A small opening at the anterior pole of the egg through which the spermatozoa enter.
Identifier: FBbt:00000043
Parent terms: is a chorionic specialization
